Disease: dystonia 27
Species: Homo sapiens
Database: Alliance of Genome Resources disease annotations
Description: A segmental dystonia characterized by autosomal recessive inheritance of segmental isolated dystonia mainly affecting the craniocervical region and upper limbs with onset in the first 2 decades of life that has material basis in autosomal recessive inheritance of compound heterozygous mutation in the collagen type VI alpha-3 gene on chromosome 2q37.
Identifier: DOID:0090050
Synonyms: AUTOSOMAL RECESSIVE DISTAL HEREDITARY MOTOR NEUROPATHY; DYT27
Parent terms: is a autosomal recessive disease; is a segmental dystonia; is a Collagen VI-related Myopathy
Evidence codes: IAGP association of genotype and phenotype

Associated genes (1):
- COL6A3 (collagen type VI alpha 3 chain): implicated, IAGP
